Organism: Homo sapiens
Source: miEAA, miRTarBase mature

microRNAs (40):
- hsa-miR-4708-3p
- hsa-miR-7847-3p
- hsa-miR-6840-3p
- hsa-miR-940
- hsa-miR-6134
- hsa-miR-6827-3p
- hsa-miR-4649-5p
- hsa-miR-3622b-5p
- hsa-miR-4768-3p
- hsa-miR-4486
- hsa-miR-153-3p
- hsa-miR-6851-5p
- hsa-miR-5582-3p
- hsa-miR-6501-3p
- hsa-miR-939-3p
- hsa-miR-665
- hsa-miR-661
- hsa-miR-6729-5p
- hsa-miR-448
- hsa-miR-5197-5p
- hsa-miR-4649-3p
- hsa-miR-6893-5p
- hsa-miR-93-3p
- hsa-miR-590-3p
- hsa-miR-4722-5p
- hsa-miR-373-5p
- hsa-miR-377-5p
- hsa-miR-340-3p
- hsa-miR-371b-5p
- hsa-miR-6086
- hsa-miR-6808-5p
- hsa-miR-193b-3p
- hsa-miR-616-5p
- hsa-miR-372-5p
- hsa-miR-3613-3p
- hsa-miR-6880-5p
- hsa-miR-3689d
- hsa-miR-361-5p
- hsa-miR-371a-5p
- hsa-miR-1827

microRNA set: QTRT2
